Organism: Candida dubliniensis CD36
Source: Gene Ontology annotations
Aspect: biological process
Evidence codes: IEA electronic annotation

Genes annotated directly (2):
- CD36_11570 (exosome catalytic subunit): acts upstream of or within, IEA
- CD36_41980 (exosome non-catalytic core subunit): acts upstream of or within, IEA

Further genes annotated to more specific terms (3):
CD36_70460, PAPalpha, RRP6

GO term: nuclear RNA surveillance
A process that identifies and degrades defective or aberrant RNAs within the nucleus.
Identifier: GO:0071027
Synonyms: nuclear aberrant RNA catabolic process; nuclear RNA quality control
Parent terms: is a RNA surveillance
Child terms with annotated genes: nuclear mRNA surveillance (5); nuclear polyadenylation-dependent ncRNA catabolic process (1)
